disease by infectious agent
Rattus norvegicus, Rat Genome Database disease ontology annotations

A disease that is the consequence of the presence of pathogenic microbial agents, including pathogenic viruses, pathogenic bacteria, fungi, protozoa, multicellular parasites, and aberrant proteins known as prions.

Identifier: DOID:0050117
Synonyms: communicable disease; communicable diseases; infection; infections; infectious disease; infectious diseases
Parent terms: is a disease
Child terms with annotated genes: parasitic infectious disease (290); Pelvic Infection (11); Intraabdominal Infections (46); Bacterial Infections and Mycoses (871); viral infectious disease (1590)
Further genes annotated only to more specific terms: 1898
Evidence codes: ISO sequence orthology

Genes annotated directly (257):
- Whrn: ISO from ClinVar PMID:21569298
- Il12rb1: ISO from ClinVar PMID:28492532
- Micu1: ISO from ClinVar PMID:25741868
- Src: ISO from ClinVar PMID:25741868
- Zmynd11: ISO from ClinVar PMID:25217958
- Tnfrsf13b: ISO from ClinVar PMID:16007086
- Pmm2: ISO from ClinVar PMID:10386614
- Cdk13: ISO from ClinVar PMID:25741868
- Mogs: ISO from ClinVar PMID:25741868
- Tubb4b: ISO from ClinVar PMID:25741868
- Sos2: ISO from ClinVar PMID:28492532
- Abca4: ISO from ClinVar PMID:10413692
- Chd7: ISO from ClinVar PMID:16400610
- Eps8: ISO from ClinVar PMID:25741868
- Abcb4: ISO from ClinVar PMID:17726488
- Pacs1 (phosphofurin acidic cluster sorting protein 1): ISO from ClinVar PMID:28492532
- Nexmif: ISO from ClinVar PMID:28492532
- Spg11: ISO from ClinVar PMID:18079167
- Spata7: ISO from ClinVar PMID:25741868
- Stk11: ISO from ClinVar PMID:25741868
- Pnpt1: ISO from ClinVar PMID:25741868
- Nlrp12: ISO from ClinVar PMID:25741868
- Col6a1: ISO from ClinVar PMID:20302629
- Pyroxd1: ISO from ClinVar PMID:28492532
- H1f4: ISO from ClinVar PMID:23945933
- Mat1a: ISO from ClinVar PMID:28492532
- Cr2: ISO from ClinVar PMID:28492532
- Blm: ISO from ClinVar PMID:17576681
- Itgb2: ISO from ClinVar PMID:28492532
- Plcg2: ISO from ClinVar PMID:25741868
- Rfxank: ISO from ClinVar PMID:28492532
- Gnai2: ISO from ClinVar PMID:35101336
- Aldh18a1: ISO from ClinVar PMID:28492532
- Zbtb47: ISO from ClinVar PMID:25741868
- Scnn1b: ISO from ClinVar PMID:25741868
- Col1a2: ISO from ClinVar PMID:12362985
- Stat1: ISO from ClinVar PMID:21714643
- Rabgap1: ISO from ClinVar PMID:25741868
- Kmt2a (lysine methyltransferase 2A): ISO from ClinVar PMID:22795537
- Opa1: ISO from ClinVar PMID:11440988
- Gaa (alpha glucosidase): ISO from ClinVar PMID:11071489
- Gata2: ISO from ClinVar PMID:21892162
- Itgam: ISO from ClinVar PMID:16199547
- Pomc: ISO from CTD PMID:6088243
- Bap1: ISO from ClinVar PMID:25741868
- Ldlr: ISO from ClinVar PMID:16250003
- Ankrd11: ISO from ClinVar PMID:21782149
- Def6: ISO from ClinVar PMID:28492532
- Tpm1: ISO from ClinVar PMID:24503780
- Card11: ISO from ClinVar PMID:17576681
- Lrrc56: ISO from ClinVar PMID:28492532
- Chek2: ISO from ClinVar PMID:10617473
- Fer: ISO from ClinVar PMID:25741868
- Adamts2: ISO from ClinVar PMID:28492532
- Lrsam1: ISO from ClinVar PMID:25741868
- F11: ISO from ClinVar PMID:15026311
- Col6a2 (collagen type VI alpha 2 chain): ISO from ClinVar PMID:17886299
- Ror2: ISO from ClinVar PMID:28492532
- Pik3r2: ISO from ClinVar PMID:28492532
- Etfdh: ISO from ClinVar PMID:16510302
- Fas: ISO from ClinVar PMID:18948840
- Tnfrsf4: ISO from ClinVar PMID:28492532
- Aip: ISO from ClinVar PMID:28492532
- Pole: ISO from ClinVar PMID:24033266
- mt-Atp6: ISO from ClinVar PMID:25741868
- Dyrk1a: ISO from ClinVar PMID:25944381
- mt-Co1: ISO from ClinVar PMID:15647368
- Zap70: ISO from ClinVar PMID:25741868
- Mpo: ISO from ClinVar PMID:15108282
- Siae (sialic acid acetylesterase): ISO from ClinVar PMID:17576681
- Pms2: ISO from ClinVar PMID:28492532
- Col12a1: ISO from ClinVar PMID:16199547
- Traf3: ISO from ClinVar PMID:28492532
- Duox2: ISO from ClinVar PMID:25741868
- Col3a1: ISO from ClinVar PMID:25741868
- Stra6: ISO from ClinVar PMID:19839040
- Tgfbr2 (transforming growth factor, beta receptor 2): ISO from ClinVar PMID:21270064
- Mrtfa: ISO from ClinVar PMID:28492532
- Il23r: ISO from ClinVar PMID:28492532
- Fbn2: ISO from ClinVar PMID:28492532
- Dock8: ISO from ClinVar PMID:25741868
- Afg2a: ISO from ClinVar PMID:25741868
- Scn11a: ISO from ClinVar PMID:25741868
- Runx1: ISO from ClinVar PMID:23753029
- Fig4: ISO from ClinVar PMID:28492532
- Cbl: ISO from ClinVar PMID:17446348
- Coq8a: ISO from ClinVar PMID:22036850
- Smad4: ISO from ClinVar PMID:25741868
- Ankzf1: ISO from ClinVar PMID:28492532
- Kbtbd13: ISO from ClinVar PMID:28492532
- Plec: ISO from ClinVar PMID:25741868
- B4galt7: ISO from ClinVar PMID:28492532
- Ryr1: ISO from ClinVar PMID:25741868
- Stat4: ISO from ClinVar PMID:25741868
- Prdm16: ISO from ClinVar PMID:24033266
- Scn4a: ISO from ClinVar PMID:1310898
- Ung: ISO from ClinVar PMID:17029639
- Nthl1: ISO from ClinVar PMID:25741868
- Gins1: ISO from ClinVar PMID:28492532
- Piezo2: ISO from ClinVar PMID:24726473
- Gabra1: ISO from ClinVar PMID:28492532
- Ikzf1: ISO from ClinVar PMID:25741868
- Dsp (desmoplakin): ISO from ClinVar PMID:25741868
- Dennd2b (DENN domain containing 2B): ISO from ClinVar PMID:25741868
- Gjb2: ISO from ClinVar PMID:10376574
- Pik3cd: ISO from ClinVar PMID:25741868
- Col11a1: ISO from ClinVar PMID:28492532
- Dars2: ISO from ClinVar PMID:17384640
- Tsc2: ISO from ClinVar PMID:25741868
- Camk2a: ISO from ClinVar PMID:25741868
- Mpi: ISO from ClinVar PMID:25741868
- Samd9l: ISO from ClinVar PMID:28492532
- Mefv (MEFV innate immunity regulator, pyrin): ISO from ClinVar PMID:10090880
- Cftr: ISO from ClinVar PMID:11186891
- Acp5: ISO from ClinVar PMID:28492532
- Lyn: ISO from ClinVar PMID:28492532
- Ivd: ISO from ClinVar PMID:25741868
- Lama2: ISO from ClinVar PMID:25741868
- Cltc (clathrin heavy chain): ISO from ClinVar PMID:25741868
- Cog1: ISO from ClinVar PMID:28492532
- Efhc1: ISO from ClinVar PMID:28492532
- Was: ISO from ClinVar PMID:25741868
- Lyst: ISO from ClinVar PMID:28492532
- Pnkp: ISO from ClinVar PMID:17576681
- Mpz: ISO from ClinVar PMID:12805115
- Bche: ISO from ClinVar PMID:10446378
- Pepd: ISO from ClinVar PMID:12384772; ISO from CTD PMID:16470701
- Tlk2: ISO from ClinVar PMID:28492532
- Mlh1: ISO from ClinVar PMID:25741868
- Hnrnpk: ISO from ClinVar PMID:25741868
- Irf2bp2: ISO from ClinVar PMID:28492532
- Kit: ISO from ClinVar PMID:25741868
- Gnas: ISO from ClinVar PMID:11784876
- Gpsm2: ISO from ClinVar PMID:22578326
- Arsb: ISO from ClinVar PMID:17458871
- Hcfc1: ISO from ClinVar PMID:17576681
- Atp2a1: ISO from ClinVar PMID:28492532
- Jak3: ISO from ClinVar PMID:25741868
- Nod2 (nucleotide-binding oligomerization domain containing 2): ISO from ClinVar PMID:11385576
- Kcnj11: ISO from ClinVar PMID:15580558
- Colq: ISO from ClinVar PMID:10441569
- Lrba: ISO from ClinVar PMID:22608502
- Ntrk1: ISO from ClinVar PMID:25741868
- Slc39a13: ISO from ClinVar PMID:28492532
- Smarce1: ISO from ClinVar PMID:28492532
- Smarcal1: ISO from ClinVar PMID:25741868
- Arx: ISO from ClinVar PMID:25741868
- Slc2a10: ISO from ClinVar PMID:17935213
- Myh3: ISO from ClinVar PMID:25741868
- Drp2: ISO from ClinVar PMID:25741868
- Usp9x: ISO from ClinVar PMID:28492532
- Nefh: ISO from ClinVar PMID:17576681
- Phip: ISO from ClinVar PMID:16199547
- Gucy2e: ISO from ClinVar PMID:10951519
- Tonsl: ISO from ClinVar PMID:25741868
- Scn10a (sodium voltage-gated channel alpha subunit 10): ISO from ClinVar PMID:28492532
- Plekhg2: ISO from ClinVar PMID:25741868
- Mrpl44: ISO from ClinVar PMID:28492532
- Polg: ISO from ClinVar PMID:25741868
- Npr2: ISO from ClinVar PMID:28492532
- Ift74: ISO from ClinVar PMID:25741868
- Tert: ISO from ClinVar PMID:25741868
- Col9a1: ISO from ClinVar PMID:28492532
- Plekhg5: ISO from ClinVar PMID:28492532
- Gbe1: ISO from ClinVar PMID:25741868
- Atm: ISO from ClinVar PMID:17344846
- Ap3b1: ISO from ClinVar PMID:25741868
- Dnajb6: ISO from ClinVar PMID:25741868
- Dmd: ISO from ClinVar PMID:28492532
- Faslg: ISO from ClinVar PMID:28492532
- Yars1: ISO from ClinVar PMID:27633801
- Kcnt1: ISO from ClinVar PMID:25741868
- Ercc5: treatment, ISO PMID:23118991
- Chd5: ISO from ClinVar PMID:25741868
- Rbck1: ISO from ClinVar PMID:25741868
- Lzts1: ISO from ClinVar PMID:28492532
- Atp7b (ATPase copper transporting beta): ISO from ClinVar PMID:18373411
- Brip1: ISO from ClinVar PMID:25186627
- Clpb: ISO from ClinVar PMID:25597511
- Opa3: ISO from ClinVar PMID:25741868
- Gphn: ISO from ClinVar PMID:28492532
- Nlrp3: ISO from ClinVar PMID:11687797
- Wac: ISO from ClinVar PMID:25741868
- Lonp1: ISO from ClinVar PMID:28492532
- Cd8a: ISO from ClinVar PMID:28492532
- Pomt2: ISO from ClinVar PMID:28492532
- Mlycd: ISO from ClinVar PMID:28492532
- Rsph4a: ISO from ClinVar PMID:16199547
- Ears2: ISO from ClinVar PMID:22492562
- Tgfbr1: ISO from ClinVar PMID:25741868
- Runx2: ISO from ClinVar PMID:25741868
- Hmgcs2: ISO from ClinVar PMID:25741868
- Aire (autoimmune regulator): ISO from ClinVar PMID:18682433
- Sgsh: ISO from ClinVar PMID:28492532
- Eln (elastin): ISO from ClinVar PMID:10942104
- Ptch1: ISO from ClinVar PMID:25741868
- Gfer: ISO from ClinVar PMID:25741868
- Sucla2: ISO from ClinVar PMID:25741868
- Hax1: ISO from ClinVar PMID:17187068
- Tnxb: ISO from ClinVar PMID:25741868
- Mc4r (melanocortin 4 receptor): ISO from ClinVar PMID:10199800
- Mbl2: ISO PMID:22444663; ISO from CTD PMID:7707811
- Rbbp5: ISO from ClinVar PMID:25741868
- Erbin (erbb2 interacting protein): ISO from ClinVar PMID:28492532
- Psmg2: ISO from ClinVar PMID:28492532
- Fbxw11: ISO from ClinVar PMID:25741868
- Kras: ISO from ClinVar PMID:20147967
- Serpind1: ISO PMID:12361205
- Kif1a: ISO from ClinVar PMID:28492532
- Crp: ISO from CTD PMID:3285537
- Tbx1: ISO from ClinVar PMID:28492532
- Bicd2: ISO from ClinVar PMID:28492532
- Kcnq3: ISO from ClinVar PMID:28492532
- Irak1: ISO from ClinVar PMID:25741868
- Ebf3: ISO from ClinVar PMID:25741868
- Scn1a: ISO from ClinVar PMID:16713920
- Hexa: ISO from ClinVar PMID:12108829
- Carmil2: ISO from ClinVar PMID:24033266
- Braf: ISO from ClinVar PMID:16474404
- Acads (acyl-CoA dehydrogenase short chain): ISO from ClinVar PMID:14506246
- Pkd1: ISO from ClinVar PMID:18791038
- Lias: ISO from ClinVar PMID:17576681
- Deaf1: ISO from ClinVar PMID:28492532
- Setd5: ISO from ClinVar PMID:25741868
- Mylk: ISO from ClinVar PMID:25741868
- Aars1: ISO from ClinVar PMID:25741868
- Il2rg: ISO from ClinVar PMID:10794430
- Pnpo: ISO from ClinVar PMID:17216302
- Cyp17a1: ISO from ClinVar PMID:10720067
- Coro1a: ISO from ClinVar PMID:28492532
- Col5a1: ISO from ClinVar PMID:19344236
- Ltbp2: ISO from ClinVar PMID:28492532
- Qrich1: ISO from ClinVar PMID:25741868
- Fpr1: ISO from ClinVar PMID:28492532
- Tnfrsf1a: ISO from ClinVar PMID:25741868
- Slx4: ISO from ClinVar PMID:21240277
- Brca2: ISO from ClinVar PMID:25741868
- Fgfr3: ISO from ClinVar PMID:10607835
- Samd9: ISO from CTD PMID:27182967; ISO from ClinVar PMID:28492532
- Bmpr1b: ISO from ClinVar PMID:25741868
- Herc2: ISO from ClinVar PMID:25741868
- Map2k2: ISO from ClinVar PMID:22753777
- Nbn: ISO from ClinVar PMID:25741868
- Col4a1: ISO from ClinVar PMID:17078022
- Kansl1: ISO from ClinVar PMID:28492532
- Pah: ISO from ClinVar PMID:10394930
- Mvk (mevalonate kinase): ISO from ClinVar PMID:20194276
- Chit1: ISO from ClinVar PMID:25741868
- Mccc1: ISO from ClinVar PMID:25356967
- Ctnna1: ISO from ClinVar PMID:28492532
- Tnf: ISO from CTD PMID:16513158
- Trmt1: ISO from ClinVar PMID:25741868
- Tcap: ISO from ClinVar PMID:23861362
- Notch1: ISO from ClinVar PMID:28492532
- Dst: ISO from ClinVar PMID:25741868
- Arid1a: ISO from ClinVar PMID:25741868
- Otogl: ISO from ClinVar PMID:23122586

Genes annotated directly: ISO from ClinVar (41):
- Hnrnpu (heterogeneous nuclear ribonucleoprotein U)
- Scaf1 (SR-related CTD-associated factor 1)
- Lrp5 (LDL receptor related protein 5)
- Smarcb1 (SWI/SNF related BAF chromatin remodeling complex subunit B1)
- Tanc2 (tetratricopeptide repeat, ankyrin repeat and coiled-coil containing 2)
- Myh9 (myosin, heavy chain 9)
- Amn (amnion associated transmembrane protein)
- Myh15 (myosin, heavy chain 15)
- Ikzf5 (IKAROS family zinc finger 5)
- Zfp711 (zinc finger protein 711)
- Ndufa12 (NADH:ubiquinone oxidoreductase subunit A12)
- Chmp2b (charged multivesicular body protein 2B)
- Masp2 (MBL associated serine protease 2)
- Wdr81 (WD repeat domain 81)
- Ash1l (ASH1 like histone lysine methyltransferase)
- Cachd1 (cache domain containing 1)
- Afg3l2 (AFG3 like matrix AAA peptidase subunit 2)
- Hspb1 (heat shock protein family B (small) member 1)
- Cic (capicua transcriptional repressor)
- Scn8a (sodium voltage-gated channel alpha subunit 8)
- Atp13a2 (ATPase cation transporting 13A2)
- Sash3 (SAM and SH3 domain containing 3)
- Zbtb7a (zinc finger and BTB domain containing 7A)
- Myo9a (myosin IXA)
- Son (SON DNA and RNA binding protein)
- Ddx3x (DEAD-box helicase 3, X-linked)
- Camta1 (calmodulin binding transcription activator 1)
- Taf1 (TATA-box binding protein associated factor 1)
- Kiaa1210 (KIAA1210 homolog)
- Eef2 (eukaryotic translation elongation factor 2)
- Vps13b (vacuolar protein sorting 13 homolog B)
- Oxa1l (OXA1L mitochondrial inner membrane insertase)
- mt-Nd4 (NADH dehydrogenase 4, mitochondrial)
- Arid2 (AT-rich interaction domain 2)
- Ube2a (ubiquitin-conjugating enzyme E2A)
- Irf2bpl (interferon regulatory factor 2 binding protein-like)
- Asxl3 (ASXL transcriptional regulator 3)
- Nprl3 (NPR3-like, GATOR1 complex subunit)
- Hivep2 (HIVEP zinc finger 2)
- Htr2c (5-hydroxytryptamine receptor 2C)
- Ago2 (argonaute RISC catalytic component 2)

Shown not to apply (1):
- Mbl2 : no association, ISO PMID:16494622
